Curated Gene Ontology annotations of one organism
Evidence codes: ISS sequence or structural similarity

host cell Golgi apparatus (cellular component, GO:0044177)
- L (RNA-directed RNA polymerase L): located in, ISS

host cell Golgi membrane (cellular component, GO:0044178)
- GP (Envelopment polyprotein): located in, ISS

host cell endoplasmic reticulum (cellular component, GO:0044165)
- L: located in, ISS

host cell endoplasmic reticulum membrane (cellular component, GO:0044167)
- GP: located in, ISS

host cell endoplasmic reticulum-Golgi intermediate compartment (cellular component, GO:0044172)
- L: located in, ISS

virion membrane (cellular component, GO:0055036)
- GP: located in, ISS

RNA-templated viral transcription (biological process, GO:0039696)
- L: involved in, ISS

negative stranded viral RNA replication (biological process, GO:0039689)
- L: involved in, ISS

Organism: Bovine Schmallenberg virus BH80/Germany/2011
